FOXK2 (forkhead box K2)
Homo sapiens, ChEA3 tissue library, skin

Content: genes co-expressed with the factor in samples of this tissue

Co-expressed genes (300):
SREBF2, STRN4, MICALL1, GSK3A, SBF1, ZNF598, SCRIB, UPF1, FZR1, DVL1, MARK2, ZNF777, PRRC2A, REXO1, CDK16, TMEM63B, ATXN2L, HSF1, CEP170B, FBXL19, ERF, CAPN1, ZNF282, CLSTN1, SH3BP1,
ATXN7L3, PTBP1, EPHB4, UBN1, AXIN1, BCR, MFN2, FLII, LEMD2, NHSL3, MAP7D1, RANGAP1, CNOT12, DNAJC5, ZNF653, TTLL12, ATP13A2, AGAP3, ZDHHC18, PPP6R1, AP3D1, SMARCD1, CLUH, DAZAP1, TRABD,
CSNK1D, GIT1, BAG6, MTA2, MOGS, BAIAP2L1, LONP1, SEMA3F, TRAF7, KLF16, NELFB, ADAM15, DDX54, SMARCB1, HDGF, SACK1H, AGRN, TOLLIP, SGTA, PWWP2B, NFE2L1, PI4K2A, CIC, BCL9L, SEC16A,
HGS, GNB1, UBA1, KHSRP, MINK1, TMEM102, MTA1, UBAP1, SCAF1, PHRF1, RABL6, EFNB1, PTPN23, SMARCA4, ZNF205, NCK2, GIPC1, CNOT3, MARK4, ZC3H3, DGCR2, KLC2, TMEM259, DGKZ, HIRA,
RAD23A, CDC42BPB, EEF2, WDTC1, CDC34, NOTCH1, DCAF15, ARHGEF18, PBX2, PACSIN3, ATF4, SYMPK, SLC7A5, STK11, EPS8L2, KDM5C, RAI1, RAB35, CRTC2, MAPKAPK2, DDR1, ITPR3, CHTF8, PLXNB2, FBRS,
GATAD2A, SF3A2, CSNK1E, CLPTM1L, SZRD1, KHNYN, MID1IP1, SAFB, SLC3A2, PIAS4, PSMD3, CSNK1G2, OGDH, PYGO2, SMG5, SLC75A1, BAHD1, RTKN, RTN4R, VAV2, SRC, DHX34, LLGL1, ZNF787, AP1B1,
EIF4G1, GRK6, SLC27A4, RALY, PLCB3, BAP1, SIN3B, CCAR2, PTPRF, U2AF2, RNF126, TBC1D9B, RPS6KA1, VARS1, ZNF865, ACTN4, CASKIN2, WDR5, NEURL4, SF3A1, DAB2IP, TMEM184B, ARHGDIA, SLC9A1, CIZ1,
ZDHHC5, WASF2, NACC1, SCAP, INTS1, ARF3, CHERP, NMT1, SENP3, RELA, ALDH4A1, FKBP8, RNF40, VPS37B, PLCH2, GRK2, ZNF710, BAIAP2, AP2A2, GPRIN1, ITGA3, MKNK2, MGAT4B, CARM1, GNB2,
SPINT1, CBLC, FURIN, TCF3, SSH3, MBD1, CDH3, GNL1, DUSP7, ITGB4, POLR2A, H1-0, BCL2L1, LRP5, CPTP, PAQR4, BAZ2A, GNA15, CCDC85C, DIAPH1, HNRNPUL2-BSCL2, LMTK3, FOXP4, GMEB2, TBC1D2,
DNM2, DUS1L, SERINC2, DLST, TRIP10, VPS37C, SMURF1, ARHGEF16, TSSK6, APP, RAB1B, MAEA, MED25, NFKBIL1, RP11-2C24.9, LDLRAP1, STXBP2, CAPN15, STARD3, EPHA2, GNAS, SF3B2, SESN2, MAFG, AARS1,
PES1, DOCK6, HK1, MARS1, GDI1, MAP2K7, MROH6, TLE5, FSCN1, SEC24C, POM121C, DTX2, SND1, YBX1, YKT6, RCC2, PPRC1, PIEZO1, SLC1A5, ILRUN, AKT2, NCOR2, MYC, RNF167, KLHL25,
MAZ, SLC2A1, ZMYND19, CANT1, CLPTM1, TNIP1, NOP9, HNRNPUL1, LSM14B, ARRDC1, RBM15B, HOMER3, RHOT2, TAB1, AP2A1, TELO2, MDFI, IRX4, CARD10, PPAN, MAP2K2, BSG, SREBF1, SLC20A2, APH1A
